Organism: Homo sapiens
Source: DISEASES (Jensen lab), knowledge channel; confidence from 1 to 5

Genes annotated directly: confidence 5, MedlinePlus (7):
GABRD, GABRG2, SCN1A, SCN1B, SCN2A, SCN9A, STX1B

Term: generalized epilepsy with febrile seizures plus
An generalized epilepsy that is characterized by febrile seizures often with accessory afebrile generalized tonic-clonic seizures with childhood onset.
Identifier: DOID:0060170
Synonyms: GEFS+
Parent terms: is a Febrile Seizures; is a Idiopathic Generalized Epilepsy
